IRF4 TARGET MM PLASMA CELL GT B CELL
Homo sapiens, SignatureDB (Staudt laboratory)

Genes (67):
ACP1, AGPAT2, AMPD1, APOBEC3B, ATF3, ATF4, AVPI1, B3GNT1, BMP6, BSPRY, C11orf24, CANX, CASP3, CAV1, CCL3, CCPG1, CD38, CFLAR, COMMD3-BMI1, DDIT3, DNAJB5, DNAJB9, DUSP5, ELL2, F12, FKBP11, FZD2, GFPT1, HSP90B1, HSPB1, IRF4, ITPKA, KRAS, LDLR, MAN2A1, NAMPT, NDRG1, NFIL3, NR4A1, PABPC4, PAM, PCYT1B, PDIA4, PDK1, PIM2, PRDM1, SLAMF7, SLC12A4, SLC3A2, SORT1, SPATS2, SSR1, SUB1, TERT, TIMP2, TM9SF4, TNFAIP3, TNFRSF12A, TNFRSF17, TRAM1, TUFT1, TXNDC5, UAP1, UBE2J1, UCK2, VEGFA, ZFP36
